Phenotype: small P-bodies during glucose starvation
Species: Schizosaccharomyces pombe
Database: PomBase single-locus phenotype annotations
Description: A physical cellular phenotype in which cytoplasmic mRNA processing bodies (P-bodies) are smaller than normal when the cell is subject to glucose starvation.
Identifier: FYPO:0001902
Synonyms: small cytoplasmic mRNA processing bodies during glucose starvation; small P bodies during glucose starvation; small P-bodies during glucose depletion; small P-bodies during glucose deprivation; small P-body during glucose starvation
Parent terms: is a small P-bodies

Genes whose perturbation gives this phenotype (1):
- pdc1 (protein pdc1): pdc1delta (deletion, microscopy) PMID:23319050
